# Glucagon signaling in metabolic regulation

Organism: Homo sapiens
Source: miEAA, miRPathDB Reactome mature

microRNAs (6):
hsa-miR-1246, hsa-miR-1287-5p, hsa-miR-8080, hsa-miR-331-3p, hsa-miR-6816-3p, hsa-miR-212-3p
